Kinase: JAK1 (Janus kinase 1)
Species: Homo sapiens
Database: KEA3, prePPI library
Content: binding partners predicted by PrePPI

Interacting proteins (835):
PLEK, MAK, STK33, FLT1, UBE2B, SLC1A3, HIPK1, CSNK1G3, EFS, ERBB2, AXL, ABI3BP, PAK1, PTPRG, RELA, HPX, ATM, MAP3K13, TENT5A, RBL2, TYK2, ITGB2, SH3RF1, FUT8, FCHSD2,
STK39, PRKX, CAMK2G, ACVR2B, EPHB4, SASH3, TAGLN, CLK2, SHANK2, TNK1, AKTIP, MUSK, GRB14, SIK1, GSK3B, CCND2, GRAPL, MAP3K20, PRKCB, CAMK4, PLCG1, KDM6B, MYLK2, MAPKAPK2, FNDC1,
NCOR1, CSNK1G2, EPB41L5, MDM2, SIK3, SCYL2, STAT1, DYRK3, TNFSF11, PAK5, PRKDC, PDPK2P, ELP2, TNIK, MAPK4, P4HA1, ITSN1, ITGA5, STKLD1, MYO1E, INPPL1, FRMD6, ACVR2A, SMURF1, ABI3,
INSRR, PTPN2, ITGB1, CAMK2A, LATS2, MAP2K2, OS9, MAP4K1, GRB10, ADIPOQ, INSR, SOCS5, DYRK2, SLC67A1, SKIL, FYN, NEK4, ITK, GRB7, SH2D5, MAP4K2, CDK9, MIA2, RB1, CDC42BPG,
CDK12, DIPK2B, ERN2, SYK, ARHGEF38, PXK, PKN1, EPB41L4B, MAP2K3, MAPK8IP1, IL12RB1, ARHGEF4, CDK13, LRRK2, VAV3, CERT1, MATK, HDAC1, USP24, TAOK3, TEX14, CYB5R4, MAP3K19, POMK, MAPK14,
FRMD3, PHKG2, RIN3, EPB41L4A, CDC42BPA, FRMD7, CD74, CLCF1, PDPK1, GRK1, RPS6KA4, UBE2R2, PLK2, NF2, PRKCI, IL7R, TRAF5, PRKACA, DAPK1, TSHR, STAT3, CDK1, PLXND1, SH2D3C, FGFR2,
RANBP2, RPS6KB1, RASSF5, WDR1, COG7, ULK4, SP100, UBE2E2, SMAD3, IL6R, FGF7, PLEKHB2, MAP3K4, MAP3K14, UBXN2A, MORC3, SNRK, SETD2, TRADD, MAP3K9, IL10RA, TEC, DTX3L, KLF6, SORBS1,
ENDOG, PTPN14, PIM2, MAP3K11, DOCK3, PKDCC, PLCG2, ANKK1, PAK2, NUAK2, GHR, UBE2D3, STAC2, NEBL, WNK1, MAP3K12, PTPRK, PRLR, RIPK2, SLC71A1, CAMK1D, JAKMIP1, DYRK1A, ETS1, GRK7,
STK38, DCLK2, GRB2, SNX17, GRK2, P4HB, RPS6KA2, CFLAR, CTTN, MAPK1, UBL4A, SH2B2, SLK, NCF2, WNK3, JAK2, RPS6KA5, VAV1, DIPK1A, STK3, ABI1, USP4, PIK3CA, PLK5, FN1,
DOCK1, BMP2K, SOCS6, BUB1, CSNK2A2, SAMSN1, BMPR1A, DDR1, PRKAA1, TBL1X, SH2D1A, SPTAN1, STK17B, CDKL5, MAP4K5, VCP, NFKB1, IL1A, TTBK2, RASA1, SH2D4A, EP300, CDK14, UBR5, PRKG1,
GGA2, CDK5R1, CDK10, DNMBP, CSNK1A1, ERBB3, CDC37, SLA, EPHA3, TFG, PLEKHH1, RB1CC1, ULK1, MLKL, DBNL, UBXN4, DOCK4, TNFRSF1A, CXCR4, LATS1, KSR1, IFNGR1, TSSK3, RNASEL, PTPRE,
FARP2, UBE2D1, STAT5B, HIPK4, USP8, SLC67A2, NTRK1, EPHA8, MAPK15, PRP4K, PPP1R12A, UQCRFS1P1, MELK, YES1, MAST2, LCK, GRK3, PLEKHH2, PIK3R4, PML, SH3KBP1, LPAR6, AMHR2, ROS1, PRMT5,
PPP1R2, MAP3K6, RELN, SH2D6, PTPRF, EPS8L3, TRIB2, CDKL3, PINK1, CSF3R, TNS1, MTOR, APP, IL12RB2, IRAK1, IFNAR1, SYTL2, CAMK1G, CD4, MAPK8IP2, PKN2, CSF2RB, CSNK2B, STK31, CTDSPL2,
USP9X, CDK11A, FBXO7, HSPA4, CD81, ILRUN, RPS6KC1, RIPK3, STK26, ACTR3, STAC3, MET, IL3RA, ARHGEF7, EXOC1, CD8A, ROBO1, AHI1, EIF2AK2, ROCK1, SLIT3, C2CD2, UBE2D2, UBTD2, CAMKK2,
HIPK3, PTK6, MPP7, SGK3, CCR5, CCND1, MAP2K7, CCNY, MIA3, MAP3K10, EPHA4, PRKCG, UBD, TRAF6, DOCK5, ERN1, IKBKB, DENND5A, TTBK1, MAPRE1, STK24, STAM2, MAP3K1, LMTK3, KIDINS220,
NUMBL, PDGFB, MAPK9, FRK, VRK3, BRAF, CAMKK1, MAST3, IRS1, SOCS2, EPHA5, CLK4, RAD23B, LIMK1, IRAK2, AURKC, LASP1, NEK1, MARK3, PTPN21, ARAF, RIN2, CHUK, EPHA7, EPHA10,
VKORC1, CCNB1, DENND1B, FGFR3, TP53BP2, MINK1, HSPA8, NCK1, FARP1, VEGFA, HCLS1, TLR4, DENND1A, CDK2, F2R, FLG2, TAOK2, EZR, CILK1, USP2, SH3RF3, BTK, NCF1, CAMK1, ADNP,
CSF3, TRIO, HSP90AA1, ATXN3, STAT2, KRIT1, TGFBR1, GRK5, ULK2, MERTK, STK35, GRAP2, PTK2, YWHAE, ACVR1, CNKSR3, CD6, YWHAH, PIK3R3, TESK2, PPM1A, MAP4K4, DSTYK, IQGAP1, CRKL,
NUDCD2, EPHA1, ARHGEF12, STK40, STK32A, SOS1, CASP8, MACF1, SUPT6H, B2M, HERPUD2, CBL, USP47, CLNK, EPHA6, MAP3K5, TRIB3, STK11, SUMO2, PTPN1, ITCH, PRKD2, DUOX1, CX3CR1, IL12A,
EGFR, TLN1, PTPRC, CEBPA, PDGFRB, PDIK1L, SPATA13, EPHB3, STK38L, FRMD8, BAIAP2, SUMO1, TLN2, MYLK3, BIRC2, SLA2, PRKCH, RACK1, CDK6, CAMK2D, ARHGEF6, EIF4A3, LYN, TAB2, ROR2,
ATP8B1, UEVLD, RDX, SRGAP2, FES, DOCK2, OSMR, CSNK2A3, FRMD4B, DIPK1B, NEK11, TIE1, FAF2, DDX3X, SH3D19, ZAP70, KIF24, MARK4, WEE1, STAP1, ALK, CD44, PTPN6, CSF1R, PRKG2,
IL2RG, STYK1, IL31RA, CDK5, CD80, MAP3K7, OSTF1, RASA3, BCLAF1, FNBP1, NCK2, M6PR, NRBP1, UBB, INPP5D, MIF, KALRN, PRKACB, TOP1, ROCK2, PRKD1, AKT2, STAT4, CCR4, CCL2,
PTK2B, AAK1, AKT3, H3-4, SH3PXD2A, BLK, JAK1, SGK1, EGF, VTN, DAPP1, IL4R, MKNK2, ARRB1, RAF1, DAPK2, BMPR2, RET, ABL1, PTPN4, TRIB1, MAST1, IL6, CAV1, CSNK1D,
CSNK1G1, CBLB, TIRAP, WNK2, CIT, IFNG, MAPK12, SH3GL3, PIK3R1, PRKCQ, FGFR4, PDGFA, AKT1, CD3E, KDR, TSSK4, CDC7, FCER1A, TNK2, LMTK2, EPHA2, ELAVL1, FRMD4A, SRC, STRADB,
NEK6, MAPK8, CLK1, IRS2, ADAM10, ABL2, NEK3, RIOK3, SRMS, IGF1, FRMD5, DOCK11, OXSR1, UBQLN1, CREBBP, SHC1, CSNK2A1, JAK3, RUNX1T1, USP7, LMTK1, PDGFD, CCR1, STAM, BCAR1,
SIK2, IL9R, SIRT1, SPTBN1, ILK, KRAS, SCYL1, ITGB3, CLK3, IRAK4, PLA2G4A, SKAP1, PTPRJ, FYB1, DSP, IL1R1, TAOK1, UQCRFS1, UBC, ROR1, GUCY2D, YWHAZ, DDR2, NPM1, ABI2,
FER, LRRK1, LIMK2, NEK7, USP21, HSP90AB1, ITGB1BP1, PRKCE, ARHGAP42, MSN, SQSTM1, SOCS4, PRKCD, YWHAB, TRAF2, STK25, MOS, RYK, TXK, PLK3, PPP2CB, STAT5A, SLIT2, PAK3, NPHP1,
PRKD3, RHOA, VEGFB, SH2D3A, RIPK1, GRK6, TGFBR2, BMX, CAMK2B, NOXA1, ELF3, TDRD7, GAK, ERBB4, GIN1, NBR1, MAP2K5, SENP2, SCYL3, STAT6, PDGFRA, ACVRL1, SH3GLB1, PSKH2, MAP3K2,
ITSN2, EPHB2, MAPKAPK5, MAP2K1, MAP4K3, SORBS3, CDC42BPB, FRS2, HCK, CAPN1, MAP3K3, PTPRN, PRKCZ, IL5RA, PICALM, IL1B, MARK2, SHB, C2CD5, KITLG, ACVR1B, NUAK1, PLK4, SHE, BRCA1,
IL2RB, PYCARD, FCHSD1, SH3BP4, AGO4, TBCK, TEK, HTATSF1, NTRK3, NKTR, PTPN13, PEAK1, MAPK3, PTPRA, NOTCH1, CDK8, PTPN11, CX3CL1, YWHAQ, MCF2L, PRKCA, MNMIP1, FGFR1, ITGA4, NCKIPSD,
NEDD4, MDK, UBA2, TNKS, IGF1R, SLC71A2, SOCS1, CTNNB1, BMPR1B, ATIC, ARHGAP26, IL6ST, GAB1, MAP3K8, CDK15, UROS, SBK1, HIPK2, RAB6A, RPS6KA6, MAGOH, CSK, UHMK1, CSNK1E, NUB1,
RPS6KA3, MAPK6, IL27RA, PLAUR, KIT, TRAF1, LEPR, STK4, MYOF, DAPK3, LCP2, NTRK2, EPHB6, MAST4, PF4, CDK4, PRAG1, SRPK2, IFNAR2, ESYT1, RNF125, TRIM28, MAP2K4, EIF2AK3, CDK17,
EPHB1, CIITA, GUCY2F, STK16, FAF1, TLK1, CASK, COMMD7, USP38, NOC2L, NLK, LIFR, FGR, IRAK3, PHKG1, PLEKHA1, PIK3C2A, MYLIP, SOCS3, DYNC1H1, TLK2, CSDE1, CRK, GRAP, STRADA,
CNTFR, NEK9, UBE2E1, MYLK, DCLK1, CDKL1, IL22RA2, IL21R, MKNK1, FRMD1
